Organism: Homo sapiens
Source: ChEA3, ARCHS4 co-expression library
Content: the 300 genes whose expression follows the factor's most closely across public RNA-seq samples

Co-expressed genes (300):
SLC35E3, RPS6KA5, CA5A, FAM221A, ORC6, GEMIN6, ZNF793, ZNF556, ZNF445, ORC4, HERC2P8, HERC2P5, ZBTB8B, ZBTB8A, KPNA5, CCDC122, TRIM72, MPV17L, ZNF554, MGAT4C, OPHN1, TSLIG3C, TBC1D8B, ZNF26, ZNF891,
MCF2L2, CNKSR3, TCEANC2, CYSLTR1, OPA3, AP1M1, ABCC9, PEX26, TMEM192, ARMC10, HCAR1, ACBD7, TLCD2, ZNF70, LRRC57, SLC9A4, NPFFR1, WTIP, C5AR2, RASGRP3, NMNAT1, HNRNPA1P54, GTF2IRD2, L2HGDH, AP4S1,
WDPCP, METTL21A, ZNF850, PCDHA4, SHISA9, ZNF713, ZNF8, PSPN, OR7E94P, TRIM73, XKR9, KIR3DX1, HELB, PCSK7, ADAMTS4, AGO3, ADAMTSL3, ZNF774, PGBD4, ZNF431, TCF23, TMEM212, C2CD3, SLC25A16, BCAS4,
TOGARAM2, PKD1L2, MORN3, EBPL, OLA1P3, SPC25, NEK5, ZNF383, SPIRE2, DAPK2, GABPB2, XPNPEP3, ACOT11, USP8, ZBTB25, ZKSCAN3, CLN3, ASB3, ZNF382, SCAND2P, RPAP2, GOSR1, EFCAB12, PCDHB1, CCDC125,
RILPL1, ORAI2, SPINK9, OLA1P2, ATP1A4, ZNF785, SCIMP, CFAP69, CNR2, FRK, TSPAN10, COL28A1, METTL2B, OR7D2, TMEM266, MRPS17P1, FAM228B, ZNF665, SH2D3A, SLC27A5, DAND5, ZDHHC24, ZNF320, FAM110D, ODF2L,
INTU, PCDHGA6, ZNF283, CATSPERG, MANSC1, MTO1, ZNF674, MIPOL1, PDE4C, SLC28A2, SULT1B1, CYB5R5, CLN5, NSRP1, SPACA6, MPLKIP, ASPA, POLR2J3, YIPF4, DISP2, FRMPD1, NDUFV3, CCNB3P1, ZNF562, RDH13,
KLHL33, GK5, KIAA1328, LRCH3, FBXL20, ELOCP33, ZNF766, PPP5D1P, HTN1, CDKL5, ZNF791, DMAC2L, MYLK3, ZNF844, SENP7, ZNF716, SFT2D2, TCAF2, HINFP, MAPKAPK5, TTC7B, CACNA1A, IHO1, NEDD4, ATXN3,
CFAP54, ASTN2, SLC16A7, HLA-DQA1, ZNF726, GALR1, MED15P9, SLC14A2, FAM227A, XKR4, ZNF587, SPATA6L, SULT1C2, CHRNA7, ZNF843, CFLAR, KIF6, RNFT2, PLEKHD1, NUGGC, ZNF829, EFCAB11, GNRHR2, ZNF37BP, IDO2,
ABCA9, SLC35A3, RBM22P2, ZNF670-ZNF695, FAM153CP, RAD51D, INO80C, ALG14, SLC26A8, WFDC1, RASEF, KCNJ15, SCLY, TMEM182, IZUMO2, IRGQ, TCTN1, REXO1L1P, BNIP3P37, TRIM41, FSIP2, KCNG4, P2RX5-TAX1BP3, FAM177A1, FBXO48,
BLOC1S6, CA5B, SPRYD4, MOGAT3, NOS1, SLFN12L, CMC2, PARP15, PXMP4, CEACAM22P, INMT, ZNF519, CCDC30, GANAB, KCNB1, FOXL2NB, HEMK1, TMEM45A, SUZ12P1, OPRD1, USHBP1, LYPD5, PDCD6IPP2, CSPG4P12, BNIP3P28,
ZNF788P, FUT2, ADGRD2, PDE11A, SLC36A2, SLC24A4, CDHR4, KIN, ZNF490, KCNE4, TERB1, RPP14, PCDHA9, ZNF527, TAF8, ATP9B, HYKK, MTND4P30, KCTD19, WHAMMP3, LRRC74B, CFAP92, KLF2P4, U2AF2, DNAL1,
PLA2G4C, KLRD1, SLC25A45, SBF2, TRMT9B, SLC52A1, MARVELD3, LINC02210, ZNF273, PDE12, ZNF557, RILPL2, F2RL3, CACNA1D, FUT1, GFOD2, DRAXIN, DLEU1, NAALADL2, ZNF264, LRRC59, UBXN2A, TMEM213, ATP10B, SLC60A2

Transcription factor: ZNF506 (zinc finger protein 506)
